resistance to vanadate (part 1 of 3)
Schizosaccharomyces pombe, PomBase single-locus phenotype annotations

An increased chemical resistance phenotype observed in the vegetative growth phase of the life cycle in which cells grow in the presence of a higher concentration of vanadate ions (VO4(3-)) than normal.

Identifier: FYPO:0000830
Synonyms: normal growth on sodium orthovanadate; resistance to orthovanadate; resistance to sodium orthovanadate; resistance to vanadate during vegetative growth; resistance to vanadate ions; resistance to vanadate(3-)
Parent terms: is a increased resistance to chemical during vegetative growth

Genes whose perturbation gives this phenotype (1010):
- tsc1: tsc1delta (deletion, cell growth assay) PMID:37787768
- SPOM_SPBC543.02C (TPR domain protein, DNAJC7 family): SPBC543.02cdelta (deletion, cell growth assay) PMID:37787768
- ndi1: ndi1delta (deletion, cell growth assay) PMID:37787768
- mug109: mug109delta (deletion, cell growth assay) PMID:37787768
- vcx1: vcx1delta (deletion, cell growth assay) PMID:37787768
- meu31: meu31delta (deletion, cell growth assay) PMID:37787768
- SPOM_SPBC56F2.05C: SPBC56F2.05cdelta (deletion, cell growth assay) PMID:37787768
- rad3: rad3delta (deletion, cell growth assay) PMID:37787768
- mri1: mri1delta (deletion, cell growth assay) PMID:37787768
- dph5: dph5delta (deletion, cell growth assay) PMID:37787768
- pdc202: pdc202delta (deletion, cell growth assay) PMID:37787768
- SPOM_SPAC4H3.04C: SPAC4H3.04cdelta (deletion, cell growth assay) PMID:34984977
- dpb4: dpb4delta (deletion, cell growth assay) PMID:37787768
- nht1: nht1delta (deletion, cell growth assay) PMID:37787768
- sec2302: sec2302delta (deletion, cell growth assay) PMID:37787768
- cbf12: cbf12delta (deletion, cell growth assay) PMID:37787768
- cwf29: cwf29delta (deletion, cell growth assay) PMID:37787768
- naa30: naa30delta (deletion, cell growth assay) PMID:37787768
- meu14: meu14delta (deletion, cell growth assay) PMID:37787768
- SPOM_SPCC63.06: wdr89delta (deletion, cell growth assay) PMID:37787768
- cys11: cys11delta (deletion, cell growth assay) PMID:37787768
- pma1: pma1-1 (amino_acid_mutation, Not assayed or wild type, Enzyme assay data) PMID:2832071; pma1-1 (amino_acid_mutation, Not assayed or wild type, cell growth assay) PMID:2891694; pma1-1 (amino_acid_mutation, Not assayed or wild type, Enzyme assay data) PMID:1396704; 1 more
- mto1 (gamma tubulin complex linker Mto1): mto1delta (deletion, cell growth assay) PMID:37787768
- ure6: ure6delta (deletion, cell growth assay) PMID:37787768
- qtr1: qtr1delta (deletion, cell growth assay) PMID:37787768
- emp24: emp24delta (deletion, cell growth assay) PMID:37787768
- SPOM_SPAC1687.17C: SPAC1687.17cdelta (deletion, cell growth assay) PMID:37787768
- SPOM_SPAC694.02: SPAC694.02delta (deletion, cell growth assay) PMID:34984977; SPAC694.02delta (deletion, cell growth assay) PMID:37787768
- nfu1: nfu1delta (deletion, cell growth assay) PMID:37787768
- bud6: bud6delta (deletion, cell growth assay) PMID:37787768
- mde2: mde2delta (deletion, cell growth assay) PMID:37787768
- SPOM_SPAC27D7.11C: SPAC27D7.11cdelta (deletion, cell growth assay) PMID:37787768
- SPOM_SPAPJ695.01C: SPAPJ695.01cdelta (deletion, cell growth assay) PMID:37787768
- SPOM_SPAC13G6.13: SPAC13G6.13delta (deletion, cell growth assay) PMID:37787768
- rtr1: rtr1delta (deletion, cell growth assay) PMID:37787768
- lam2: lam2delta (deletion, cell growth assay) PMID:37787768
- adh1: adh1delta (deletion, cell viability assay) PMID:34984977
- dop1: dop1delta (deletion, cell growth assay) PMID:37787768
- SPOM_SPAC18B11.11: SPAC18B11.11delta (deletion, cell growth assay) PMID:37787768
- mcl1: mcl1delta (deletion, cell growth assay) PMID:37787768
- SPOM_SPCC61.05: SPCC61.05delta (deletion, cell growth assay) PMID:37787768
- mug20: mug20delta (deletion, cell growth assay) PMID:37787768
- pex32: pex32delta (deletion, cell growth assay) PMID:37787768
- amk2: amk2delta (deletion, cell growth assay) PMID:37787768
- hst4 (histone deacetylase, Sirtuin family, NAD-dependent Hst4): hst4delta (deletion, cell growth assay) PMID:37787768
- tim13: tim13delta (deletion, cell growth assay) PMID:37787768
- slr1: slr1delta (deletion, cell growth assay) PMID:37787768
- gmh3 (alpha-1,2-galactosyltransferase Gmh3): gmh3delta (deletion, cell growth assay) PMID:37787768
- rps1701: rps1701delta (deletion, cell growth assay) PMID:37787768
- bag101: bag101delta (deletion, cell growth assay) PMID:37787768
- SPOM_SPAC17C9.11C (zf-C2H2 type zinc finger protein/UBA domain protein): SPAC17C9.11cdelta (deletion, cell growth assay) PMID:37787768
- osh41: osh41delta (deletion, cell growth assay) PMID:37787768
- bgs2: bgs2delta (deletion, cell growth assay) PMID:37787768
- ask1: ask1delta (deletion, cell growth assay) PMID:37787768
- spc2 (signal peptidase subunit Spc2): spc2delta (deletion, cell growth assay) PMID:37787768
- dbl2: dbl2delta (deletion, cell viability assay) PMID:34984977
- sor1: sor1delta (deletion, cell growth assay) PMID:37787768
- atg6: atg6delta (deletion, cell growth assay) PMID:37787768
- SPOM_SPBC4B4.12C: SPBC4B4.12cdelta (deletion, cell growth assay) PMID:37787768
- SPOM_SPAC3H8.08C: SPAC3H8.08cdelta (deletion, cell growth assay) PMID:37787768
- SPOM_SPAC12B10.01C: hul6delta (deletion, cell growth assay) PMID:37787768
- pso2 (DNA 5' exonuclease): pso2delta (deletion, cell growth assay) PMID:37787768
- cbp1: cbp1delta (deletion, cell growth assay) PMID:37787768
- bem46: bem46delta (deletion, cell growth assay) PMID:34984977
- SPOM_SPBC1271.10C: SPBC1271.10cdelta (deletion, cell growth assay) PMID:37787768
- rsn1: rsn1delta (deletion, cell growth assay) PMID:37787768
- rrp2: rrp2delta (deletion, cell growth assay) PMID:37787768
- SPOM_SPAC977.05C: SPAC977.05cdelta (deletion, cell growth assay) PMID:37787768
- chp2: chp2delta (deletion, cell growth assay) PMID:37787768
- vps11: vps11delta (deletion, cell growth assay) PMID:37787768
- cbm1: cbm1delta (deletion, cell growth assay) PMID:37787768
- SPOM_SPAC3A11.11C: SPAC3A11.11cdelta (deletion, cell growth assay) PMID:34984977
- ubi2: ubi2delta (deletion, cell growth assay) PMID:37787768
- mug123: mug123delta (deletion, cell growth assay) PMID:37787768
- utp502: utp502delta (deletion, cell growth assay) PMID:37787768
- cwf20: cwf20delta (deletion, cell growth assay) PMID:37787768
- SPOM_SPBC530.15C: shp2delta (deletion, cell growth assay) PMID:37787768
- rps1502: rps1502delta (deletion, cell viability assay) PMID:34984977; rps1502delta (deletion, cell growth assay) PMID:37787768
- SPOM_SPBC25B2.03: SPBC25B2.03delta (deletion, cell growth assay) PMID:37787768
- pex7: pex7delta (deletion, cell growth assay) PMID:37787768
- adg1: adg1delta (deletion, cell growth assay) PMID:37787768
- SPOM_SPBPB2B2.14C: SPBPB2B2.14cdelta (deletion, cell growth assay) PMID:37787768
- pan5: pan5delta (deletion, cell growth assay) PMID:37787768
- yip3: yip3delta (deletion, cell growth assay) PMID:37787768
- mak3: mak3delta (deletion, cell growth assay) PMID:37787768
- pho841: pho841delta (deletion, cell growth assay) PMID:37787768
- vts1 (RNA hairpin-binding protein): vts1delta (deletion, cell growth assay) PMID:37787768
- erp2: erp2delta (deletion, cell growth assay) PMID:37787768
- rec12: rec12delta (deletion, cell growth assay) PMID:37787768
- rpn11: rpn11+ (wild_type, Overexpression, cell growth assay) PMID:7642144
- meu23: meu23delta (deletion, cell growth assay) PMID:37787768
- hsp9 (lipid-binding protein Hsp9): hsp9delta (deletion, cell growth assay) PMID:37787768
- gms2: gms2delta (deletion, cell growth assay) PMID:37787768
- rng9: rng9delta (deletion, cell growth assay) PMID:37787768
- hob3: hob3delta (deletion, cell growth assay) PMID:37787768
- SPOM_SPBC16H5.12C: SPBC16H5.12cdelta (deletion, cell growth assay) PMID:37787768
- oca8: oca8delta (deletion, cell growth assay) PMID:37787768
- wis1: wis1delta (deletion, cell viability assay) PMID:34984977
- isn1: isn1delta (deletion, cell growth assay) PMID:37787768
- rox3: rox3delta (deletion, cell growth assay) PMID:37787768
- SPOM_SPAC922.09: SPAC922.09delta (deletion, cell growth assay) PMID:37787768
- SPOM_SPAC13C5.05C: SPAC13C5.05cdelta (deletion, cell growth assay) PMID:37787768
- atg1801: atg1801delta (deletion, cell viability assay) PMID:34984977
- flx1: flx1delta (deletion, cell growth assay) PMID:37787768
- nro1: nro1delta (deletion, cell growth assay) PMID:37787768
- aph1: aph1delta (deletion, cell growth assay) PMID:37787768
- set9: set9delta (deletion, cell growth assay) PMID:34984977
- elp3: elp3delta (deletion, cell viability assay) PMID:34984977
- hst2: hst2delta (deletion, cell growth assay) PMID:37787768
- coa5: coa5delta (deletion, cell growth assay) PMID:37787768
- arp6: arp6delta (deletion, cell growth assay) PMID:37787768
- mad2: mad2delta (deletion, cell growth assay) PMID:37787768
- ckb2 (CK2 family regulatory subunit protein): ckb2delta (deletion, cell growth assay) PMID:37787768
- pet3: pet3delta (deletion, cell growth assay) PMID:37787768
- rns1: rns1delta (deletion, cell growth assay) PMID:37787768
- SPOM_SPAC29B12.13: SPAC29B12.13delta (deletion, cell growth assay) PMID:37787768
- tim21: tim21delta (deletion, cell growth assay) PMID:37787768
- SPOM_SPAC977.17: aqp1delta (deletion, cell growth assay) PMID:37787768
- SPOM_SPAC57A10.07: SPAC57A10.07delta (deletion, cell growth assay) PMID:37787768
- spt2: spt2delta (deletion, cell growth assay) PMID:37787768
- gef1: gef1delta (deletion, cell growth assay) PMID:37787768
- naa38: naa38delta (deletion, cell growth assay) PMID:37787768
- scn3: scn3delta (deletion, cell growth assay) PMID:34984977
- nup82: nup82delta (deletion, cell growth assay) PMID:37787768
- ucp8: ucp8delta (deletion, cell growth assay) PMID:37787768
- SPOM_SPBC21H7.03C (multiple inositol polyphosphate phosphatase): SPBC21H7.03cdelta (deletion, cell growth assay) PMID:37787768
- apl3: apl3delta (deletion, cell growth assay) PMID:37787768
- gef2: gef2delta (deletion, cell growth assay) PMID:37787768
- ubp4: ubp4delta (deletion, cell growth assay) PMID:37787768
- isp6: isp6delta (deletion, cell growth assay) PMID:37787768
- ght4: ght4delta (deletion, cell growth assay) PMID:37787768
- puf6: puf6delta (deletion, cell growth assay) PMID:37787768
- mtg1: mtg1delta (deletion, cell growth assay) PMID:34984977
- swc5: swc5delta (deletion, cell growth assay) PMID:37787768
- rad24: rad24delta (deletion, cell growth assay) PMID:37787768
- spo5 (meiotic RNA-binding protein 1): spo5delta (deletion, cell growth assay) PMID:37787768
- tfb6: tfb6delta (deletion, cell growth assay) PMID:37787768
- dlc1: dlc1delta (deletion, cell growth assay) PMID:37787768
- laf1: laf1delta (deletion, cell growth assay) PMID:37787768
- mug129: mug129delta (deletion, cell growth assay) PMID:37787768
- nop52: nop52delta (deletion, cell growth assay) PMID:37787768
- ahk1: ahk1delta (deletion, cell growth assay) PMID:37787768
- rec6 (meiotic recombination protein Rec6): rec6delta (deletion, cell growth assay) PMID:37787768
- wtf16: wtf16delta (deletion, cell growth assay) PMID:37787768
- hrb1: hrb1delta (deletion, cell growth assay) PMID:37787768
- gep3 (GTPase-like protein): gep3delta (deletion, cell growth assay) PMID:37787768
- int6: int6delta (deletion, cell viability assay) PMID:34984977
- SPOM_SPBC530.11C: SPBC530.11cdelta (deletion, cell growth assay) PMID:37787768
- mug116 (protein mug116): mug116delta (deletion, cell growth assay) PMID:37787768
- ppk31: ppk31delta (deletion, cell growth assay) PMID:37787768
- snd1: snd1delta (deletion, cell growth assay) PMID:37787768
- SPOM_SPCC24B10.18: SPCC24B10.18delta (deletion, cell growth assay) PMID:34984977; SPCC24B10.18delta (deletion, cell growth assay) PMID:37787768
- cdr1: cdr1delta (deletion, cell growth assay) PMID:37787768
- SPOM_SPAC4H3.03C: SPAC4H3.03cdelta (deletion, cell growth assay) PMID:37787768
- tfx1: tfx1delta (deletion, cell growth assay) PMID:37787768
- mug128: mug128delta (deletion, cell growth assay) PMID:37787768
- coy1: coy1delta (deletion, cell growth assay) PMID:37787768
- bis1: bis1delta (deletion, cell growth assay) PMID:37787768
- SPOM_SPAC4A8.02C (uncharacterized protein): SPAC4A8.02cdelta (deletion, cell growth assay) PMID:37787768
- pnc1: pnc1delta (deletion, cell growth assay) PMID:34984977
- upf3: upf3delta (deletion, cell growth assay) PMID:37787768
- pib2: pib2delta (deletion, cell growth assay) PMID:37787768
- SPOM_SPBP4H10.19C: cnx2delta (deletion, cell growth assay) PMID:37787768
- SPOM_SPBPB2B2.19C (transmembrane helix domain-containing protein): SPBPB2B2.19cdelta (deletion, cell growth assay) PMID:37787768
- tip1 (CLIP170 family protein Tip1): tip1delta (deletion, cell growth assay) PMID:37787768
- mug184: mug184delta (deletion, cell growth assay) PMID:37787768
- mug178: mug178delta (deletion, cell growth assay) PMID:37787768
- pef1 (cyclin-dependent protein kinase Pho85/PhoA-like Pef1): pef1delta (deletion, cell viability assay) PMID:34984977
- ivn1: ivn1delta (deletion, cell growth assay) PMID:37787768
- SPOM_SPCC777.06C: SPCC777.06cdelta (deletion, cell growth assay) PMID:37787768
- SPOM_SPBC557.02C: SPBC557.02cdelta (deletion, cell growth assay) PMID:37787768
- eos1: eos1delta (deletion, cell growth assay) PMID:37787768
- sdh1: sdh1delta (deletion, cell growth assay) PMID:34984977
- ptc2: ptc2delta (deletion, cell growth assay) PMID:37787768
- hsp3105: hsp3105delta (deletion, cell growth assay) PMID:37787768
- ltv1: ltv1delta (deletion, cell growth assay) PMID:37787768
- rtf2: rtf2delta (deletion, cell growth assay) PMID:37787768
- fah2 (fatty-acid amide hydrolase): fah2delta (deletion, cell growth assay) PMID:37787768
- nap1: nap1delta (deletion, cell growth assay) PMID:37787768
- SPOM_SPAC11D3.09: agm1delta (deletion, cell growth assay) PMID:37787768
- mrx11: mrx11delta (deletion, cell growth assay) PMID:37787768
- dca7: dca7delta (deletion, cell growth assay) PMID:37787768
- dal1: dal1delta (deletion, cell growth assay) PMID:37787768
- toe4: toe4delta (deletion, cell growth assay) PMID:37787768
- cdk11: cdk11delta (deletion, cell growth assay) PMID:37787768
- SPOM_SPBP23A10.11C: SPBP23A10.11cdelta (deletion, cell growth assay) PMID:37787768
- cam2: cam2delta (deletion, cell growth assay) PMID:37787768
- vsb1: vsb1delta (deletion, cell growth assay) PMID:37787768
- fyv4: fyv4delta (deletion, cell growth assay) PMID:37787768
- SPOM_SPBC1683.12: SPBC1683.12delta (deletion, cell growth assay) PMID:37787768
- asr1: asr1delta (deletion, cell growth assay) PMID:37787768
- SPOM_SPCC553.12C: SPCC553.12cdelta (deletion, cell growth assay) PMID:37787768
- ppr2: ppr2delta (deletion, cell growth assay) PMID:37787768
- apl5: apl5delta (deletion, cell growth assay) PMID:37787768
- pdc1: pdc1delta (deletion, cell growth assay) PMID:37787768
- SPOM_SPAC11D3.16C: SPAC11D3.16cdelta (deletion, cell growth assay) PMID:37787768
- mug9: gsr2delta (deletion, cell growth assay) PMID:37787768
- cid12: cid12delta (deletion, cell growth assay) PMID:37787768
- rpp201: rpp201delta (deletion, cell growth assay) PMID:37787768
- rex2: rex2delta (deletion, cell growth assay) PMID:37787768
- myo52: myo52delta (deletion, cell growth assay) PMID:37787768
- mmc1: mmc1delta (deletion, cell growth assay) PMID:37787768
- zhf1: zhf1delta (deletion, cell growth assay) PMID:37787768
- cwf18: cwf18delta (deletion, cell growth assay) PMID:37787768
- rpn10: rpn10delta (deletion, cell growth assay) PMID:37787768
- set3: set3delta (deletion, cell growth assay) PMID:37787768
- mug124: mug124delta (deletion, cell growth assay) PMID:37787768
- rsm1: rsm1delta (deletion, cell growth assay) PMID:37787768
- mzm1: mzm1delta (deletion, cell growth assay) PMID:37787768
- ryh1: ryh1delta (deletion, cell growth assay) PMID:37787768
- fep1 (Fe-sensing transcription factor Fep1): fep1delta (deletion, cell growth assay) PMID:37787768
- SPOM_SPAC3C7.04: SPAC3C7.04delta (deletion, cell growth assay) PMID:37787768
- atg5: atg5delta (deletion, cell growth assay) PMID:37787768
- mal3: mal3delta (deletion, cell growth assay) PMID:37787768
- yhm2 (tricarboxylic acid transporter): yhm2delta (deletion, cell growth assay) PMID:37787768
- dis32: dis32delta (deletion, cell growth assay) PMID:37787768
- lvs1: lvs1delta (deletion, cell growth assay) PMID:37787768
- rgs1: rgs1delta (deletion, cell growth assay) PMID:37787768
- upf1: upf1delta (deletion, cell growth assay) PMID:37787768
- trp1322: trp1322delta (deletion, cell growth assay) PMID:37787768
- tea5: tea5delta (deletion, cell growth assay) PMID:37787768
- rdl1: rdl1delta (deletion, cell growth assay) PMID:37787768
- mfm3: mfm3delta (deletion, cell growth assay) PMID:37787768
- ada1: ada1delta (deletion, cell growth assay) PMID:37787768
- ubp3: ubp3delta (deletion, cell growth assay) PMID:37787768
- png2: png2delta (deletion, cell growth assay) PMID:37787768
- fmt1: fmt1delta (deletion, cell growth assay) PMID:37787768
- gsk31 (serine/threonine protein kinase Gsk31): gsk31delta (deletion, cell growth assay) PMID:37787768
- trm13: trm13delta (deletion, cell growth assay) PMID:37787768
- SPOM_SPAC652.01: SPAC652.01delta (deletion, cell growth assay) PMID:37787768
- pan1: pan1delta (deletion, cell growth assay) PMID:37787768
- hip1: hip1delta (deletion, cell growth assay) PMID:37787768
- arz1 (armadillo repeat-containing zfs1 target protein 1): arz1delta (deletion, cell growth assay) PMID:37787768
- ncs1: ncs1delta (deletion, cell growth assay) PMID:37787768
- SPOM_SPCC1919.07: SPCC1919.07delta (deletion, cell growth assay) PMID:37787768
- SPOM_SPAC5H10.05C: SPAC5H10.05cdelta (deletion, cell growth assay) PMID:37787768
- vsl1: vsl1delta (deletion, cell growth assay) PMID:37787768
- alg10: alg10delta (deletion, cell growth assay) PMID:37787768
- tra1 (SAGA complex, phosphatidylinositol pseudokinase subunit Tra1): tra1delta (deletion, cell growth assay) PMID:37787768
- tef101: tef101delta (deletion, cell growth assay) PMID:37787768
- naa40: naa40delta (deletion, cell growth assay) PMID:37787768
- ski3: ski3delta (deletion, cell growth assay) PMID:37787768
- rcf1: rcf1delta (deletion, cell growth assay) PMID:37787768
- cbs2: cbs2delta (deletion, cell growth assay) PMID:37787768
- cbp7: cbp7delta (deletion, cell growth assay) PMID:37787768
- pxa1: pxa1delta (deletion, cell growth assay) PMID:37787768
- SPOM_SPAC15E1.02C: SPAC15E1.02cdelta (deletion, cell growth assay) PMID:37787768
- tvp23: tvp23delta (deletion, cell growth assay) PMID:37787768
- pdr1: pdr1delta (deletion, cell growth assay) PMID:37787768
- atg4: atg4delta (deletion, cell growth assay) PMID:37787768
- SPOM_SPBC16G5.06: SPBC16G5.06delta (deletion, cell growth assay) PMID:37787768
- cue2: cue2delta (deletion, cell growth assay) PMID:37787768
- fnx1: fnx1delta (deletion, cell growth assay) PMID:37787768
- hsp3101: hsp3101delta (deletion, cell growth assay) PMID:37787768
- SPOM_SPAC22H10.08: SPAC22H10.08delta (deletion, cell growth assay) PMID:37787768
- tef103: tef103delta (deletion, cell growth assay) PMID:37787768
- cox9: cox9delta (deletion, cell growth assay) PMID:37787768
- shy1: shy1delta (deletion, cell growth assay) PMID:37787768
- irc3 (ATP-dependent DNA helicase Irc3): irc3delta (deletion, cell growth assay) PMID:37787768
- ubi3: ubi3delta (deletion, cell growth assay) PMID:37787768
- aps2: aps2delta (deletion, cell growth assay) PMID:37787768
- SPOM_SPCC126.12: SPCC126.12delta (deletion, cell growth assay) PMID:37787768
- SPOM_SPAC6C3.03C: SPAC6C3.03cdelta (deletion, cell growth assay) PMID:37787768
- SPOM_SPCC777.03C: SPCC777.03cdelta (deletion, cell growth assay) PMID:37787768
- mug165: mug165delta (deletion, cell growth assay) PMID:37787768
- mrs3: mrs3delta (deletion, cell growth assay) PMID:37787768
- SPOM_SPAC1B3.01C: SPAC1B3.01cdelta (deletion, cell growth assay) PMID:37787768
- nxt3: nxt3delta (deletion, cell growth assay) PMID:37787768
- mug10: mug10delta (deletion, cell growth assay) PMID:37787768
- rec14: rec14delta (deletion, cell growth assay) PMID:37787768
- scs7: scs7delta (deletion, cell growth assay) PMID:37787768
- SPOM_SPCC191.10: SPCC191.10delta (deletion, cell growth assay) PMID:37787768
- wtf11: wtf11delta (deletion, cell growth assay) PMID:37787768
- SPOM_SPAC222.18 (Srp1 family splicing factor): SPAC222.18delta (deletion, cell growth assay) PMID:37787768
- SPOM_SPBC428.15: SPBC428.15delta (deletion, cell growth assay) PMID:37787768
- rps401: rps401delta (deletion, cell growth assay) PMID:37787768
- asn2: asn2delta (deletion, cell growth assay) PMID:37787768
- php2: php2delta (deletion, cell growth assay) PMID:37787768
- urg1: urg1delta (deletion, cell growth assay) PMID:37787768
- oga1 (protein stm1): oga1delta (deletion, cell growth assay) PMID:34984977; oga1delta (deletion, cell growth assay) PMID:37787768
- rrp8: rrp8delta (deletion, cell growth assay) PMID:37787768
- hdd1: hdd1delta (deletion, cell growth assay) PMID:37787768
- SPOM_SPCC1494.08C: SPCC1494.08cdelta (deletion, cell viability assay) PMID:34984977; SPCC1494.08cdelta (deletion, cell growth assay) PMID:37787768
- SPOM_SPCC777.02: SPCC777.02delta (deletion, cell growth assay) PMID:37787768
- csc1: csc1delta (deletion, cell growth assay) PMID:37787768
- cki2: cki2delta (deletion, cell growth assay) PMID:37787768
- plb5: plb5delta (deletion, cell growth assay) PMID:37787768
- hrp1: hrp1delta (deletion, cell growth assay) PMID:37787768
- SPOM_SPCC777.17C: SPCC777.17cdelta (deletion, cell growth assay) PMID:37787768
- SPOM_SPAC29A4.02C: SPAC29A4.02cdelta (deletion, cell growth assay) PMID:37787768
- aah1 (GPI-anchored glycosyl hydrolase family 13 protein): aah1delta (deletion, cell growth assay) PMID:37787768
- SPOM_SPAC630.07C (uncharacterized protein): SPAC630.07cdelta (deletion, cell growth assay) PMID:37787768
- ski2: ski2delta (deletion, cell growth assay) PMID:37787768
- SPOM_SPAC1B1.02C: SPAC1B1.02cdelta (deletion, cell growth assay) PMID:37787768
- atg3: atg3delta (deletion, cell growth assay) PMID:37787768
- snf5: snf5delta (deletion, cell growth assay) PMID:37787768
- dsc3 (protein dsc3): dsc3delta (deletion, cell growth assay) PMID:37787768
- cif1: cif1delta (deletion, cell growth assay) PMID:37787768
- dga1: dga1delta (deletion, cell growth assay) PMID:37787768
- mug96: mug96delta (deletion, cell growth assay) PMID:37787768
- sds23: sds23delta (deletion, cell viability assay) PMID:34984977; sds23delta (deletion, cell growth assay) PMID:37787768
- rho4 (Rho family GTPase Rho4): rho4delta (deletion, cell growth assay) PMID:37787768
- rpl1602: rpl1602delta (deletion, cell growth assay) PMID:37787768
- SPOM_SPCC338.18: SPCC338.18delta (deletion, cell growth assay) PMID:37787768
- fmo1: fmo1delta (deletion, cell growth assay) PMID:37787768
- toc1: toc1delta (deletion, cell growth assay) PMID:37787768
- SPOM_SPAC9.02C: SPAC9.02cdelta (deletion, cell growth assay) PMID:37787768
- SPOM_SPAC2G11.09: SPAC2G11.09delta (deletion, cell growth assay) PMID:37787768
- dug1: dug1delta (deletion, cell growth assay) PMID:37787768
- ago1: ago1delta (deletion, cell growth assay) PMID:37787768
- atg43: atg43delta (deletion, cell growth assay) PMID:37787768
- img2: img2delta (deletion, cell growth assay) PMID:37787768
- ubp15: ubp15delta (deletion, cell growth assay) PMID:37787768
- sro1 (protein sro1): sro1delta (deletion, cell growth assay) PMID:37787768
- tsp0: tsp0delta (deletion, cell growth assay) PMID:37787768
- nud3 (nuclear movement protein nudc): nud3delta (deletion, cell growth assay) PMID:37787768
- wwm3: wwm3delta (deletion, cell growth assay) PMID:37787768
- dsk2: dsk2delta (deletion, cell growth assay) PMID:37787768
- SPOM_SPACUNK4.09: SPACUNK4.09delta (deletion, cell growth assay) PMID:37787768
- yih1: yih1delta (deletion, cell growth assay) PMID:37787768
- scs2: scs2delta (deletion, cell growth assay) PMID:37787768
- shd1 (Sla1 family protein Shd1): shd1delta (deletion, cell growth assay) PMID:37787768
- cps3: cps3delta (deletion, cell growth assay) PMID:37787768
- atg14: atg14delta (deletion, cell growth assay) PMID:37787768
- ppk27 (serine/threonine protein kinase Ppk27): ppk27delta (deletion, cell growth assay) PMID:37787768
- tif512: tif512delta (deletion, cell growth assay) PMID:37787768
- SPOM_SPAC688.16: SPAC688.16delta (deletion, cell growth assay) PMID:37787768
- SPOM_SPAC607.06C: SPAC607.06cdelta (deletion, cell growth assay) PMID:37787768
- atg22: atg22delta (deletion, cell growth assay) PMID:37787768
- gst4: gst4delta (deletion, cell growth assay) PMID:37787768
- adi1: adi1delta (deletion, cell growth assay) PMID:37787768
- SPOM_SPACUNK4.15: SPACUNK4.15delta (deletion, cell growth assay) PMID:37787768
- wos2: wos2delta (deletion, cell growth assay) PMID:37787768
- rnh202: rnh202delta (deletion, cell growth assay) PMID:37787768
